immunodeficiency 92
Homo sapiens, GenCC gene-disease validity submissions

Identifier: MONDO:0030498

Genes (1):
- REL (REL proto-oncogene, NF-kB subunit): moderate (autosomal recessive, ClinGen) PMID:7649478 PMID:10221648; strong (autosomal recessive, Labcorp Genetics (formerly Invitae)) PMID:31103457 PMID:34623332; moderate (autosomal recessive, PanelApp Australia) PMID:31103457 PMID:34623332; supportive (autosomal recessive, Orphanet) PMID:31103457
